Spinocerebellar Ataxia 49
Homo sapiens, Rat Genome Database disease ontology annotations

An autosomal dominant neurologic disorder characterized initially by gait abnormalities, gaze-evoked nystagmus, and hyperreflexia. Caused by heterozygous mutation in the SAMD9L gene on chromosome 7q21.

Identifier: DOID:9000646
Synonyms: SCA49
Parent terms: is a autosomal dominant cerebellar ataxia
Evidence codes: IAGP association of genotype and phenotype

Genes annotated directly (1):
- SAMD9L (sterile alpha motif domain containing 9 like): IAGP from ClinVar; IAGP from OMIM; IAGP from ClinVar PMID:25741868
